Organism: Dictyostelium discoideum
Source: Gene Ontology annotations
Aspect: biological process
Evidence codes: IBA biological aspect of ancestor; IDA direct assay; IMP mutant phenotype

Genes annotated directly (8):
- aprA (PhoPQ-activated pathogenicity-related protein): involved in, IDA (has input cnrN) PMID:23555023
- cfaD (cathepsin L-like proteinase): involved in, IDA (has participant cnrN) PMID:23555023
- DDB_G0269546 (C2 calcium-dependent membrane targeting domain-containing protein): involved in, IBA
- DDB_G0282939 (hypothetical protein): involved in, IBA
- DDB_G0290359 (hypothetical protein): involved in, IBA
- epnA (hypothetical protein): acts upstream of or within, IMP (has input hipA) PMID:20923836
- I6KA (inositol phosphate kinase): acts upstream of or within, IMP (has input dagA) PMID:13678580
- phlp1 (phosducin-like protein): involved in, IMP (has input gpaA; has input gpgA) PMID:16135826

Further genes annotated to more specific terms (5):
- arfrp1 (ADP-ribosylation factor-like protein)
- DDB_G0269368 (hypothetical protein)
- nsfA (N-ethylmaleimide-sensitive fusion protein)
- rab7A (Rab GTPase)
- vps35 (vacuolar sorting protein 35)

GO term: protein localization to plasma membrane
A process in which a protein is transported to, or maintained in, a specific location in the plasma membrane.
Identifier: GO:0072659
Parent terms: is a protein localization to membrane; is a protein localization to cell periphery
Child terms with annotated genes: Golgi to plasma membrane protein transport (3); endosome to plasma membrane protein transport (2)
